Pathway: FGFR2 ligand binding and activation
Species: Rattus norvegicus
Database: Reactome, Enrichment Map gene sets
Identifier: R-RNO-190241.1
Note: members projected from human orthologs

Genes (19):
- Fgf1 (fibroblast growth factor 1)
- Fgf10 (fibroblast growth factor 10)
- Fgf16 (fibroblast growth factor 16)
- Fgf17 (fibroblast growth factor 17)
- Fgf18 (fibroblast growth factor 18)
- Fgf2 (fibroblast growth factor 2)
- Fgf20 (fibroblast growth factor 20)
- Fgf22 (fibroblast growth factor 22)
- Fgf23 (fibroblast growth factor 23)
- Fgf3 (fibroblast growth factor 3)
- Fgf4 (fibroblast growth factor 4)
- Fgf5 (fibroblast growth factor 5)
- Fgf6 (fibroblast growth factor 6)
- Fgf7 (fibroblast growth factor 7)
- Fgf8 (fibroblast growth factor 8)
- Fgf9 (fibroblast growth factor 9)
- Fgfbp1 (fibroblast growth factor binding protein 1)
- Fgfbp3 (fibroblast growth factor binding protein 3)
- Fgfr2 (fibroblast growth factor receptor 2)
